Lymphocyte Mediated Myocardial Injury in Myocarditis
Homo sapiens, Enrichr library Elsevier Pathway Collection

Set type: genes taking part in a curated pathway
Resource: http://www.transgene.ru/disease-pathways/

Genes (72):
- IL6ST (interleukin 6 cytokine family signal transducer)
- IL6R (interleukin 6 receptor)
- ICOS (inducible T cell costimulator)
- CARD11 (caspase recruitment domain family member 11)
- TYK2 (tyrosine kinase 2)
- CD40LG (CD40 ligand)
- CD3D (CD3 delta subunit of T-cell receptor complex)
- TGFBR1 (transforming growth factor beta receptor 1)
- CD80 (CD80 molecule)
- TGFB1 (transforming growth factor beta 1)
- IL23R (interleukin 23 receptor)
- NFKBIA (NFKB inhibitor alpha)
- AKT1 (AKT serine/threonine kinase 1)
- IL6 (interleukin 6)
- MALT1 (MALT1 paracaspase)
- IRAK1 (interleukin 1 receptor associated kinase 1)
- FYN (FYN proto-oncogene, Src family tyrosine kinase)
- IL23A (interleukin 23 subunit alpha)
- CD3E (CD3 epsilon subunit of T-cell receptor complex)
- PLCG1 (phospholipase C gamma 1)
- FOXP3 (forkhead box P3)
- MAP3K14 (mitogen-activated protein kinase kinase kinase 14)
- STAT3 (signal transducer and activator of transcription 3)
- IFNGR2 (interferon gamma receptor 2)
- IFNG (interferon gamma)
- IL12B (interleukin 12B)
- JAK1 (Janus kinase 1)
- BCL10 (BCL10 immune signaling adaptor)
- IL27RA (interleukin 27 receptor subunit alpha)
- RORC (RAR related orphan receptor C)
- CD28 (CD28 molecule)
- IL1R1 (interleukin 1 receptor type 1)
- CD3G (CD3 gamma subunit of T-cell receptor complex)
- ZAP70 (zeta chain of T cell receptor associated protein kinase 70)
- MYD88 (MYD88 innate immune signal transduction adaptor)
- JAK3 (Janus kinase 3)
- IL2RG (interleukin 2 receptor subunit gamma)
- IL12A (interleukin 12A)
- IL27 (interleukin 27)
- CD86 (CD86 molecule)
- FCER1G (Fc epsilon receptor Ig)
- TRAF6 (TNF receptor associated factor 6)
- IL12RB1 (interleukin 12 receptor subunit beta 1)
- LCK (LCK proto-oncogene, Src family tyrosine kinase)
- IRAK4 (interleukin 1 receptor associated kinase 4)
- PDPK1 (3-phosphoinositide dependent protein kinase 1)
- GRB2 (growth factor receptor bound protein 2)
- IL18 (interleukin 18)
- IL17F (interleukin 17F)
- TBX21 (T-box transcription factor 21)
- LAT (linker for activation of T cells)
- IL1B (interleukin 1 beta)
- IRF4 (interferon regulatory factor 4)
- STAT1 (signal transducer and activator of transcription 1)
- CD4 (CD4 molecule)
- IL12RB2 (interleukin 12 receptor subunit beta 2)
- IL21R (interleukin 21 receptor)
- SMAD3 (SMAD family member 3)
- MAP3K7 (mitogen-activated protein kinase kinase kinase 7)
- IL1RAP (interleukin 1 receptor accessory protein)
- TRB (T cell receptor beta locus)
- PTPRC (protein tyrosine phosphatase receptor type C)
- JAK2 (Janus kinase 2)
- MAP3K8 (mitogen-activated protein kinase kinase kinase 8)
- GRAP2 (GRB2 related adaptor protein 2)
- PRKCQ (protein kinase C theta)
- IFNGR1 (interferon gamma receptor 1)
- TRA (T cell receptor alpha locus)
- MAP3K1 (mitogen-activated protein kinase kinase kinase 1)
- STAT4 (signal transducer and activator of transcription 4)
- CD247 (CD247 molecule)
- IL17A (interleukin 17A)
